Organism: Homo sapiens
Source: Harmonizome dataset Pathway Commons Protein-Protein Interactions
Set type: interacting protein
Association: protein-protein associations from low-throughput or high-throughput protein-protein interaction data
Measurement: association by data aggregation

Genes (10):
- APP (amyloid beta precursor protein)
- BAG3 (BAG cochaperone 3)
- BCL11A (BCL11 transcription factor A)
- CTDSP1 (CTD small phosphatase 1)
- CUL1 (cullin 1)
- PLOD1 (procollagen-lysine,2-oxoglutarate 5-dioxygenase 1)
- SKP1 (S-phase kinase associated protein 1)
- TRAF2 (TNF receptor associated factor 2)
- UBC (ubiquitin C)
- WEE1 (WEE1 G2 checkpoint kinase)

Gene list: CDCA3
cell division cycle associated 3.  (NCBI Entrez Gene Database, 83461)
Link: http://www.ncbi.nlm.nih.gov/gene/83461
